Kinase: Lck (lck proto-oncogene, Src family tyrosine kinase)
Organism: Mus musculus
Source: PTMsigDB
Category: kinase substrate sites curated by PhosphoSitePlus

Substrates and sites (10):
- Apbb1ip (amyloid beta precursor protein binding family B member 1 interacting protein): Y267; Y427
- Cd247 (CD247 antigen): Y123; Y72; Y142; Y153; Y83; Y111
- Ctla4 (cytotoxic T-lymphocyte-associated protein 4): Y201; Y218
- Dlg1 (discs large MAGUK scaffold protein 1): Y222
- Inpp5d (inositol polyphosphate-5-phosphatase D): Y918; Y1021
- Itk (IL2 inducible T cell kinase): Y517
- Lck (lck proto-oncogene, Src family tyrosine kinase): Y505; Y394
- Lime1 (Lck interacting transmembrane adaptor 1): Y261; Y242
- Mapk1 (mitogen-activated protein kinase 1): Y185
- Pecam1 (platelet/endothelial cell adhesion molecule 1): Y702; Y679
